Organism: Mus musculus (genes given as human orthologs)
Source: Harmonizome dataset Allen Brain Atlas Adult Mouse Brain Tissue Gene Expression Profiles
Set type: tissue
Association: gene-tissue associations by differential expression of gene across tissues
Measurement: gene expression by in situ hybridization

High expression (788):
GLB1L2, NR3C1, TRPC4AP, IKZF2, NEURL1B, SSMEM1, DLG1, FERD3L, DNM1L, ZC3H10, CD34, CAND2, BAIAP2L2, UBE2I, DDX19A, DEF6, OVOS2P, OR9Q1, ZNF560, FAM110D, INSM2, SYP, RYK, RAB28, OSBPL10,
CASP7, B3GNT3, SBDS, PLAUR, TET3, TBX4, CLEC4F, PHF1, RAB4B, DUSP23, HUS1B, UNCX, RPTN, ABCB6, SETD4, TIMM10B, ZNF648, JAGN1, RTF2, TNPO3, MRPL55, LRRC56, LTB, CNTN3, MTMR7,
EFHD2, TVP23B, ADAM18, FLT3LG, NIFK, NAA20, TMBIM4, ZAR1, FRMD6, HOXB3, TMEM138, SYN1, RSPH6A, PABPN1L, OTC, NRAS, DCLK1, LRRC8B, TESMIN, GPD2, ZNF428, ARFGAP3, KLF5, ADAM17, BRSK1,
SLITRK1, UNC13A, BAZ1A, XRCC4, SLC17A5, HHIPL2, CCAR2, CD7, OVCH2, SERINC1, GCK, IL31RA, KNSTRN, TIMM17B, ARTN, SPATA25, TENT2, MACROD2, DDX42, L3MBTL3, YKT6, IRX6, LASP1, ARHGAP32, ANG,
STUB1, ANKRD33B, TAF5L, HOXD12, FADD, CLDN9, TMOD4, DSN1, TMEM86A, GADL1, DNAH5, BORCS6, AHRR, SPTBN4, PPP1R3B, SMYD1, WDR33, JSRP1, SLC25A43, LAMB3, TRIM63, ZBTB33, SPMIP10, PPP4R3B, DIS3L2,
IFRD2, WDR17, ACTB, ING2, AMMECR1L, GPRASP1, CYP39A1, ACSS3, ARNT, DTWD1, TNFRSF11A, EHHADH, CFAP119, GLYCTK, NKAP, MAFF, LYSET, ATG4C, CTSG, ZNF652, RGS3, UBTD2, ZC3H14, MERTK, FAR1,
FARP1, AGMAT, POLA2, HMX2, LYRM1, EGR2, UVRAG, ARL8B, CHP2, C1RL, NLRP6, GALNT7, GSC2, RBM26, TMEM167B, NSMCE4A, ARL4D, CCDC70, CCN1, SLC35E1, SAMD7, THNSL2, RGS18, CSF3R, DUSP26,
POU5F1, LOC101928220, SAA1, SCMH1, LACTB, SLC30A7, PTCRA, MPST, HS6ST3, XKR7, ATP13A1, RPH3AL, CD8A, TPGS2, CCDC9, KLK7, CDH26, SAFB, NUP62, DNASE1L1, DENND5B, TSSK2, KCNIP3, BKGD, DRP2,
KCNH5, MIMS2, MARCHF6, DUSP6, ADRB1, IL12B, EDC4, OR52I2, PRPF38A, LCN12, INTS7, TRAPPC3L, FOS, CALHM6, MTX1, CRNKL1, ZNF598, ERGIC1, RARS2, TRRAP, PTK2, GTF2H4, NOC4L, CNTF, SPPL3,
YY1, DACT2, SEC22A, GAL3ST1, CD40LG, DNASE2B, LARP6, SLC34A3, LLGL2, GTF3C4, RCSD1, CPS1, RNASEH1, TFPT, MTPN, PRG2, API5, FUCA2, WHR1, BHLHE40, WDR83, AGXT, RNF214, TYRP1, HOXA6,
CSNK2A1, CNEP1R1, MYO1F, CENPH, CRACR2B, AGBL1, DAB2IP, R3HDM1, SNRNP27, SLC46A3, ARHGEF12, PRKD2, EPHA5, PPP1R14D, C12orf57, CIBAR1, WNT9A, PLA2G4B, CDH12, DNAJC13, AKIRIN1, TIMM21, RTF1, SLMAP, ZNF334,
ASRGL1, PJA2, ATP6V1G2, SUSD3, CEP20, RBM15B, SH3GL2, MET, GXYLT2, SASH3, LAT, FEZF2, RSF1, FOXS1, LPCAT4, F11, PDZRN3, EVC2, AKT3, NR4A1, EED, PCDH10, NMD3, ARFGEF3, PHACTR1,
SLC25A45, CEL, KALRN, IGFN1, DCTN6, NEIL3, HCAR1, MCL1, LYAR, STX1A, SKAP2, NQO1, CILK1, DBT, ORC6, ENOPH1, CTPS2, CDRT4, ZNF282, SLC10A7, PRR3, CCKBR, DNAJC8, UCHL5, TIMM8B,
NPTX2, MAP3K5, RBM22, CSRP3, WDSUB1, OR6A2, NCR1, YJU2, BNIP3L, KLRD1, TMEM17, TMEM45B, KCNT2, POLI, BACC1, ELL2, THBS4, MYRIP, OSBPL11, RBM10, OTOL1, NMT1, ATAD1, PIM3, GZMA,
SNX15, POLR3C, DYM, SUGCT, RAB11FIP3, JADE3, DPY30, ISM1, SCN11A, MFAP3, ZNF593, DUSP9, VPS72, PER2, STARD3, CDC26, CYB561D1, CD84, PTGS2, ARHGEF39, EIF2AK4, GIMAP6, UTS2R, GAB2, IFRD1,
NAP1L3, SRPX, LARP1, IFI35, ADD1, PLEKHA4, BTBD8, PIK3R5, PRR15, CARS1, SLC25A21, TAF9, SMG7, CCDC146, SNX12, PAWR, CRX, RBFA, MED9, OR51I2, ZNF281, GRAMD1B, SMIM24, BRIP1, OR2T1,
ARL11, SEMA3G, TMEM256, FGF4, RDH10, UBIAD1, PHF21B, PRICKLE3, ARHGAP10, HIGD2A, HPGDS, UNC13B, PGBDF, VTI1A, ZKSCAN8, SLAMF6, SUMO2, GMPPB, PDCD1, GPKOW, MLIP, POLR3H, PDLIM1, CD70, ABL1,
SPHK2, COX20, ALPK2, GNG12, ASCC3, TIGD5, GSK3B, VDAC1, NME6, IL36A, SSTR5, RP9, PRRG3, LPCAT3, ELAPOR1, PKNOX2, NPY1R, JDP2, RTN4, SLC35B3, ARC, ARMCX3, LRRC69, RBSN, NR4A3,
MMP21, BRINP3, RAD23B, RFC5, ZDHHC8, HMGCR, ANKRD42, SCN1B, OGA, OXNAD1, KDM7A, ZP1, ZBTB45, EDA2R, NECAP2, OXGR1, UBE2G1, UBXN2B, TMEM119, HKDC1, SPC24, RS1, MDFIC, RBM39, ATP1A1,
VGLL4, PRKAA2, GRPR, UBE2Q1, PCDHA5, PAK5, DCTPP1, SEC14L2, FOXR1, SPAG5, BLK, FOSB, MDP1, CRPPA, PER1, HEBP2, R3HDM2, ALG6, CNTLN, NFATC4, SFMBT1, RITA1, ROS1, NUMBL, LRRTM3,
GDF7, MAP9, PIP5K1C, HTRA2, ACVR1B, DPEP3, DUSP29, PTP4A2, CAP2, ZMYND19, PTX3, PDE6B, MRPS24, PCK2, ZFYVE27, MPIG6B, FANCL, PEX11G, MIXL1, APBB3, CLEC18B, IFT38, BPIFC, AP1S2, BTG2,
LMTK2, SPATS2L, MICAL1, PRKAR2B, SSNA1, OR6F1, PLA2G5, MYO9B, PHKA2, ZBTB43, PTH, ANK3, ZNF317, TUB, RAB11FIP4, CABLES1, FAM131A, DYDC1, SYCP1, BBIP1, EGR3, BMP8A, MAPK4, KIFBP, ELK4,
MCM7, ENDOV, AMPD1, TIMD4, KRT77, CA5A, MSH4, FCRL1, FIBIN, MYSM1, REN, NPNT, NUDCD3, EIF4EBP1, PODN, RORB, PCDHGA1, ST3GAL5, ARHGEF7, CNNM4, DIABLO, IL13, BYSL, PHETA2, POLR2C,
BNIP1, IER5, DUSP18, HDAC4, SLC1A5, IGSF6, ATRIP, ANAPC16, PCDHB4, CRLF1, CYTL1, PPID, PRSS16, ALG3, NECTIN3, DIO2, STRC, INSM1, CUEDC1, IFT27, TOE1, ZBTB16, LHX2, GPR61, SSU72,
LAMC2, TMEM42, SETD3, HECW2, ADPGK, PDZK1IP1, LPAR2, SDR42E1, KATNAL1, FAM228B, MIEF1, HELB, DCTN5, FAM110A, FBXO46, SATB2, HOXD13, GPAM, FHIP1B, ACYP1, ESRP1, CEP170B, YBX3, LSR, SLC2A10,
PCNX3, RHPN2, AVEN, ADGRA2, SLC52A2, SCNN1A, JMJD4, SRSF6, SYNJ2, HDDC3, TNFRSF19, HIC1, TANC2, CLDN19, YIPF3, POFUT4, COCH, CREB3L4, SLC60A1, DR1, CHEK1, GRM3, MIB2, SNRNP35, APH1A,
CA4, TERF2, COA5, ELF2, RTBDN, NDUFAF8, CD207, GUCY1B1, ZSCAN30, RPUSD1, PDE8B, KLF9, ZNF655, ADTRP, MAP10, MYL1, CD200R1L, METTL25B, PRRG1, GMIP, TP53I11, DDX54, SACK1F, UCMA, ARV1,
DMTN, PPIC, KRT24, NYAP2, IRGQ, PLA2G15, CITED2, TMEM116, DPPA2, PLA2G2F, CASP9, SFXN3, OR4M1, MRPL37, RNASE10, PRAG1, EXT2, SPATC1, PXDN, CRYBB1, FGR, PPM1H, ACP3, MMS22L, TUT1,
RALY, SARS2, CLEC4A, ZNF280B, ZDHHC21, FBXW7, NUSAP1, ZNF239, PAK6, DNAJC28, SLC6A18, TBC1D8, POLR1H, DNAJB5, MPV17, GSTK1, COXFA4L3, LYSMD2, SERPINF2, FBXL3, DUSP14, MPHOSPH6, ADCY2, KLHL40, MLLT10,
PFKM, CCDC120, FNDC11, KIF15, DYNLL1, RPSA, B9D2, C3orf70, WASF1, CSNK1G3, FBXO41, GLIS1, EGLN1, EPHA4, AASDH, GMPR2, VPS26A, SH3RF3, SBNO1, CAMK2A, MAST3, SETD2, CACNG1, SMARCC1, OR5I1,
KPNA3, TTYH3, FOXF2, TCEAL5, SATB1, ROR1, RAB3A, VPS8, EMP3, RASL11B, CLDN23, SLC66A1, YRDC, MESP2, C6orf141, MOV10L1, ACAD10, YPEL1, LOC102723545, CA1, URB1, MAD2L2, ARFIP2, PITX2, NADSYN1,
SLC35C1, DHTKD1, ANKRD17, GINS3, CHRND, GAL3ST3, MED26, ZNF551, GID8, NRARP, MEF2C, NTM, STK10

Low expression (787):
TXNRD3 ADAT1 TTLL12 OAS1 PIK3R4 CHORDC1 PIEZO2 FBXO5 PAQR6 ARMC7 KRT13 ANGPTL4 PI4K2B CHAF1A OVCA2 FAM90A1 BEND3 CD5L MCM8 MEPCE ACTL7B UFC1 MYCBPAP RASSF9 LRRC49
LRAT EBP DNM2 CBLIF MYRF TMCC3 AAR2 EPPIN LPO ACTR5 IL27RA SPATA22 DNAJB4 MAB21L2 STYXL1 KIAA0040 KCNN3 PCYT1A CLEC10A HAUS1 TUBB1 CFAP44 TMF1 ZFAND2A FBXO8
DDX60 SHLD1 ZFHX3 CDIN1 MZT2A PDP2 ZCCHC4 SGCE BNC2 GET4 CHRNA3 IFT52 ENPP4 WDR55 TCEA3 KLHL24 UBE2V2 METTL21A ESPL1 TEX261 ISCU KDF1 DNHD1 AAMP ST7
WDR46 EVI2B CNIH1 PTBP2 C20orf141 SBNO2 MOK AMDHD2 VPS50 NHP2 PSMG2 SFPQ DYRK1A MIMS1 NFATC1 REEP4 BCL2L12 HDGF GLI2 CYP1B1 GSTM4 ETNK1 HOOK3 FIG4 C1GALT1
TKT TOP1MT LDLR NUP93 NBAS NFATC2 THNSL1 RLBP1 RIT1 RBBP6 KRTAP13-2 ZNF182 ARRDC5 CCDC34 SLC35A3 COPB2 IER3IP1 CHD7 ABHD4 SIGLEC8 ANGEL2 ZNF780B HGH1 RSBN1L MORN3
MYLK4 PLPP4 NAPEPLD TASP1 POLR2B SMTN NANP ENKUR VGLL1 RAB13 MSS51 TRIM26 ELOF1 UQCRC1 GPC5 LY6G6D CMTM8 VARS1 GTF2I APOOL MARK4 RAB21 ERLIN2 ITIH5 MLF1
SLC22A12 TRIM68 MOB3B AXIN1 GOLPH3L MIOX CFAP161 TEDDM1 GPR22 IQCF5 REPS1 OR52H1 EIF6 ISYNA1 ZC3H11D EBF3 SRPRB RNF216 FLT1 C4orf51 FBP1 TCF7L1 FAM221B COL9A1 NLRP12
PDE6H UBLCP1 KRT5 MS4A7 LDLRAP1 ARHGAP36 UVSSA PRPSAP2 NTF4 MTSS1 TMEM106C METRN ANKUB1 TSTD2 TRPM5 DFFA ALDH16A1 SAR1B GPR183 FZD8 PLEKHA1 TMEM94 TIFA FGFR1 MGP
NAA80 ARMH4 CTXN2 CTNS BET1 HDAC11 TMBIM1 SMIM3 TRIP11 NOP9 ECH1 HGS TREX1 SHROOM1 SAV1 ATP2B3 METTL27 LMOD2 IL4I1 AQP9 PRSS33 TXLNG TNFSF13B PDE3A FABP5
MKNK1 PLD2 MTSS2 ZFP30 PLD5 LRRC8C PCYT2 PRDM9 PRDM14 PIK3IP1 PPY NFIL3 UGT2B28 PDGFRL COL8A2 CYP2C9 ADH1C WIPI2 RALGPS2 RBM4 ALDH1L1 PCBP3 TCHP BCS1L EZH1
MPND SSC5D DLEC1 SERPINB1 CRYBG1 PHLDB1 DNAJC5G SCPEP1 PCBD1 USP35 MTR TNFSF14 DECR1 ATP11C EPM2AIP1 RNASEH2A RAD54B CAPN9 CCDC127 BRMS1L FRRS1 MAEL BSG PWP1 DCK
SLC7A6 BLCAP TGDS LRBA POLR3E IL17RC PNP NODAL PGD ZNF263 CDHR4 MOSMO FBXL13 CIZ1 FAM162A CA14 GCH1 STAMBPL1 PRRG4 ARHGDIB SRP72 TYK2 NAALADL2 FGF17 ZBTB49
IMPG2 EXOSC3 TRIM9 MMEL1 UBE2L3 TOP3A ST6GALNAC2 UQCRC2 RIOK2 METAP1D TIMP4 PARP12 ENO4 GNG7 HSPB8 LAMTOR4 GRM6 KBTBD3 SLC38A1 ZBTB5 CNIH2 MEGF11 TNFRSF21 CLCA2 FAM209B
OMP VAV1 MGME1 PPP4C SDC4 SERPINH1 RPL35A REG1B WNT1 TEX46 PTGDR2 SERTAD4 GNL3L LGALS3BP HSD17B2 APOE SLC25A5 LRSAM1 CYP2C18 UTS2B BRCC3 GK5 NANOS1 S1PR2 LIPH
SPOPL SLC4A9 ALS2CL LRRC20 GOLIM4 CTNNAL1 CHRNE ODAD1 KIF26B MAPKBP1 JKAMP S100B PAK2 CDKAL1 OSTC S100PBP SAMHD1 ADAMTS10 DOCK6 RPAIN UBR4 LRIG1 TTN ATP1B3 FASTKD1
ZMYM1 HOXD9 ZFAND5 SERPINF1 NHSL1 NCSTN SHE ATP2C1 RTL3 GHITM PPP3R2 HEMGN PDCD2L PAX2 OPA3 TRAPPC5 CHPT1 TAS2R40 DYNLT2B POFUT2 DCSTAMP COPG2 SLC27A4 COPA CMKLR2
MESD NDUFS1 RAN DMWD RASSF8 CATSPER2 SLC12A8 KCTD9 PTTG1IP MMACHC CACNA1C KCNIP1 GLYAT HADHA TMEM143 AARSD1 TP53BP2 SMS ELOVL6 SLC38A10 WDR35 RTRAF GJC3 CFAP54 FKBP9
HDC RUSF1 SLC26A3 HCK DPT ZFX FIBP SCN10A DISP1 MECP2 PNPLA6 ZNF205 TSPAN7 STKLD1 DRG1 ACSL6 RIT2 M6PR PKNOX1 MRPL32 PI15 CMPK2 GPT2 LONP2 ZFAND2B
LIPI ITGA9 TIMP1 OR1D2 KLF1 TBC1D9B GSTO1 TROAP PAPSS1 DHRS9 PARN CD164 ASCC2 PDE6A BCAT1 DISP2 ACADS MYOC CISD2 SLC25A24 GLO1 NSUN7 CAAP1 GFAP CNTN2
L3MBTL4 PCYOX1L REC8 AURKAIP1 COQ7 ADGRG1 AKAP8 TAPBPL LETM1 CRAT TARS2 CASKIN2 TAS2R60 GLE1 NRG4 MUM1 LINGO4 MYLK GPN3 ACTR1A PCMTD1 PUF60 BOK PAPPA2 GLI1
SLC34A1 SCNM1 TMEM186 PIGT SMG9 NEIL1 RPS16 SLC25A34 SCP2 HIPK1 ATOX1 CD8B MTERF3 NOC2L CD302 PAQR7 NOX3 SLC26A5 ABCA2 CACHD1 LANCL3 SPAG7 NIT2 SFXN2 CST8
ARL6IP6 ARL6IP1 DGAT1 NOS2 FHIP2A OR1L8 SOD3 CNTNAP2 PRR5L KIF17 ADI1 DBX1 TSR2 MSANTD3 SYPL1 TIMCC SARS1 HS6ST2 RTL8C BNIP2 SLC33A1 ASB14 AIMP2 HMGA1 CMTM5
ZNF23 CBX5 STEAP3 APP C19orf47 KIDINS220 TMEM204 NOL3 HVCN1 PTPN13 SETD7 CDS2 MARCHF8 GK2 ANAPC2 RBM27 PRKAA1 SNAP91 RNPC3 SPATA16 ATM SLC9A8 EN1 OR2AG1 UTF1
CD74 NIPSNAP2 CFTR PRLR SHROOM4 ARMCX6 ECSIT ATP1A4 NRSN2 PPM1N UBE2Q2 STX2 C5orf15 PENK FOXC1 DOCK8 ADAP2 SRCAP FLVCR2 EMC6 KYAT1 NPC1 ERLIN1 PCOLCE2 KIAA2013
FARS2 APOC4 P2RX6 DPF3 SCARF2 IGDCC4 MRPS15 SLC33A2 CHD6 PRUNE2 SLBP FZD1 TEDC1 HCRTR1 NRL DHRS13 DPP6 CHAT NDN PGM1 SYCP2 TMED10 ATP2C2 CREB3L2 MTM1
CALR3 SUV39H2 LIMK2 CENPF CUL4B GMFB ELAPOR2 RASA1 MED28 ZZZ3 PDGFRB GNGT1 NR1D1 TMEM8B IFT43 HSPA5 PROCR TM4SF20 EGFL8 MTCL3 LAIR1 SCG2 EGLN2 CD79A PNKP
CUL4A THUMPD1 SLAMF7 MAB21L4 SLC36A4 MIP PDCD6IP USP50 PAIP2 HNMT VSIG8 TOP3B ACSBG1 TEX2 CSF2RA GPRC5B DERL3 DEF8 TAS2R7 WBP4 TEKTL1 RFK GABARAP ST8SIA1 HUWE1
MBL2 CACNB2 TST DHX34 SUFU GPHN RASIP1 IDUA CCDC47 CHGA SMPX ARHGAP22 PNPLA2 MASP2 SLC67A2 BPHL SLC25A17 MBTD1 ZBTB7C CLDN10 HIGD1A FBXW10 SLC6A15 SEC24C TSN
SNURF PAH YOD1 SAT1 CSK ZNF658 ZNF276 GPATCH11 SNAPC4 KMT2B HSDL1 B9D1 TAP2 OAZ1 PFDN4 MACROD1 PRDX6 GNGT2 NDUFB8 RAB3GAP2 EFHC1 PRNP DCTD TMX1 PRKCD
PBK HECTD4 CTSS RCBTB2 IP6K2 DYNC1H1 PLEKHF2 POU2AF2 SFR1 SDC2 RGR GTF2H2 OR4D6 TKTL1 SFN DHFR RACK1 RNF14 FAH GNB3 ANLN GPR137 FSTL1 ENPEP TNKS
UBE3A PIP5K1B STAB1 EIF5 FAM20C GOLGB1 ABCG2 GSDMA ANKRD33 PPHLN1 POC1B TRIM42 MAP3K1 IL33R TMEM35A TLE5 LRCOL1 REEP5 ZCCHC17 ARL9 BCAR1 INCA1 UFSP1 RIC8B IL1B
TUBB3 PTX4 FDPS IL36B CCDC51 FADS1 KPNA4 SPO11 SLC30A8 FBXO44 ANAPC1 PADI2

Gene set: Posterolateral visual area
